# Nonnuclear polymorphic congenital cataract

Organism: Homo sapiens
Source: Enrichr library DisGeNET
Set type: genes associated with a disease
Resource: https://www.disgenet.org

Genes (33):
ATF4, CAPN2, CCL5, CNR1, CRYGA, CRYGB, CRYGD, CXCL10, DDIT3, DUSP1, GNA12, GRN, HIVEP3, JAK1, MAPK14, MAX, MCPH1, RB1, RET, SARDH, SDHB, SDHC, SDHD, SDS, SMAD2,
SNAI2, STAT3, TGFB1, TGFBR1, TNP1, TRPV1, VHL, WNT7B
